Organism: Homo sapiens
Source: Enrichr library PFOCR Pathways 2023
Set type: genes read from a pathway figure of a published paper
Resource: https://pfocr.wikipathways.org/

Genes (9):
FGF19 CYP27A1 FGF15 CYP7B1 PPARA CYP8B1 FGF21 DIO2 FGFR4

Gene list: PMC6581552 F2
Study: PMC6581552
